Organism: Homo sapiens
Source: ChEA3 tissue library, upper GI
Content: genes co-expressed with the factor in samples of this tissue

Co-expressed genes (300):
SLC25A31, AC104076.2, RP11-569A2.2, RP11-109L13.1, CTC-512J14.5, RPL7AP10, AC133965.1, ZFAND1, RP11-235E17.2, OR8B5P, C1GALT1, OR7E101P, ZCWPW1, RP11-163E9.1, RP5-988G15.1, ZDHHC23, SLC9C2, SFTPD, GCNT2, RPSAP26, ARPIN, RP11-524O24.2, RP11-474G23.1, RPL21P2, PHC1,
RP11-771F20.1, RP11-340I6.4, CTD-2186M15.1, CCNG1, PRR22, PRPF3, RPSAP15, ERG28, RP11-744K17.8, PEX2, NAALAD2, GNRH1, ZBTB21, SIRAL1, METTL26, NAXD, RP11-574M7.1, RPSAP36, NAT16, UGT8, RP11-346D6.4, RPSAP61, CNBD2, HS2ST1, GALNS,
CYP39A1, IFT27, ZNF454, SLAIN2, RP11-460N11.2, RP11-364L4.1, UBA52P6, TUT4, CD72, WASH3P, HSPB1P2, PNPLA1, MAGI1, AOC2, RP11-347H15.2, RPL34P17, RPL17P33, UBA52P5, VASH1, ATP6AP1L, EPHX4, SPDYE8, RP5-1174J21.2, RP11-318K12.1, RP11-478C6.2,
SYNJ1, RRN3, VWA5B1, MRPL16, RPL23AP23, RPS27AP3, EIF1P7, EEF1A1P28, CCDC150, CHD1, ERICH1, ZNF648, AC009413.2, NPM1P5, RPS6P16, RP11-79D8.2, RP11-729L2.2, EPS15P1, RP11-268I9.1, ZNF773, DHX40, STAMBP, SOAT1, SNTG2, KRTCAP3,
RPL12P12, NANOGNB, GON4L, RP11-561B11.1, RPL12P39, CDC42P6, RP11-77G22.2, TIAL1, OLAH, CH507-152C13.4, NENF, GOLGA8UP, METTL15P3, RPL31P7, RP11-317B7.2, AC126365.1, UQCRC2P1, RP11-395C17.1, ZNF713, CFL1P7, ZNF585A, GLYAT, POM121L8P, RPL35AP32, RP11-192C21.1,
RPL8P2, ALDH6A1, PCDHGA2, RPL12P15, GPATCH11, ZFRP1, TBXA2R, CD177P1, CTD-2375G15.1, ETV4, CCDC40, G6PC2, TLL1, RP11-613H2.2, TAF5, SREK1, GUCA2A, CASP5, PI4K2B, JADE3, SLC25A5P3, NPM1P27, IRGM, PRPF40A, EIF5A2P1,
RPL7AP15, SPDYE4, RPL18P13, VPS45, ELOVL7, DNAJB7, MAGEA10, CTD-2568A17.1, SLC26A3, CIDEC, RPL12P17, BCAS4, BNIP3P1, LEP, TENT5A, TRPC1, DAQB-331I12.15, RHOU, UBTD2, CYP4Z1, NDUFA10, MSH5, ZC3H6, ICAM4, CIDECP1,
MLF1, RPL7P1, DBR1, FAM89A, RBM39, ZNF614, SNRNP27, CLCN5, PCDHGB1, RP11-319C21.1, LCN15, RPL21P106, EGFEM1P, FLVCR1, CCL22, TSGA13, IFITM10, ZSWIM7, DPEP1, TUBB8, GPER1, THAP5P1, SMARCE1P2, RP11-452J6.2, GSDMA,
ARL14EP, HNRNPH2, RP11-346I3.2, MRPL3, RP11-286N22.8, PTPN7, FSCN2, RPS8P10, OMD, MSS51, KAT6B, RP3-347M6.2, MRPL37P1, RP11-91I11.1, AP000866.1, RP11-983G14.3, CDKAL1, LY75, OPRK1, RP4-800M22.1, PIAS4, SOX6, TOMM22P5, DNAJC7, LRRC2,
OPA3, EEF1A1P11, RP3-342P20.2, MALRD1, RP11-339B9.1, PFDN1, PRELID2, SLC27A5, SSX1, RP11-544M22.13, ABCF1, AC011043.2, AC011841.1, PPFIBP2, AHCYL2, CCNL1, PLA2G2C, ATP6V1C2, LRRC57, ZNF570, ZDHHC24, LRRC56, OR7E38P, PTGDS, AC005086.3,
RP4-800G7.2, PTRHD1, ZC3H15, RP11-483G21.3, EXPH5, SLC18A2, IGSF1, CPN2, CCNB3, SEMA3D, AIRIM, EDRF1, TPRG1L, RAB33A, AICDA, ZNF396, FAM161A, PPTC7, CLIC4P1, INO80B-WBP1, UBA52P3, MTND4LP5, ZFHX4, POTEC, MARCHF9,
OR51E2, RP5-867C24.1, RECK, KDM5A, RPL37A, TCFL5, PNISR, RPL22P22, CMA1, THOC6, SEPTIN12, CEP135, KPNA5, ALG1, LRTM3, RPL31, BEND2, RPL23AP15, NEMF, NBPF19, WDR70, TLK2, ELP3, RSRP1, SYAP1

Transcription factor: ZNF326 (zinc finger protein 326)
